Organism: Homo sapiens
Source: RegNetwork

Targets (5):
- PML (PML nuclear body scaffold)
- TP53 (tumor protein p53)
- TTN (titin)
- TCAP (titin-cap)
- YBX1 (Y-box binding protein 1)

Regulator: ANKRD2 (ankyrin repeat domain 2)
